Organism: Mus musculus
Source: MSigDB 2026.2.Mm, GO biological process

Members (536):
1700009N14Rik, A1cf, Aacs, Abat, Abca12, Abca7, Abcc8, Abcg1, Abhd17a, Abhd17b, Abhd17c, Acsl3, Acsl4, Actr3, Adam22, Adam9, Adcy10, Adcy8, Adora2a, Agap2, Agr2, Agrn, Agt, Akap5, Akt1,
Aldoa, Amotl2, Ang, Ang2, Ang4, Ang5, Ang6, Ankrd1, Anp32b, Ap2b1, Apbb1, Apbb3, Apc, Apoe, App, Arf1, Arf6, Arhgef16, Arhgef5, Arrb1, Asph, Atg7, Atp13a2, Atp2b4, Atp2c1,
B3gat3, Bad, Bag3, Baiap3, Bbc3, Bcap31, Bglap2, Bicd1, Blk, Bmp4, Brca1, Bsg, C1qtnf12, C1qtnf3, C2cd2l, Cachd1, Cacna1c, Cacna1d, Cacna1e, Cacna2d1, Cacnb4, Cacng2, Cacng4, Camk1, Camk2n1,
Camk4, Camp, Capn10, Card10, Cartpt, Cask, Casr, Cav2, Ccdc88a, Cck, Cd247, Cd2ap, Cd36, Cd38, Cd81, Cdc42, Cdh1, Cdh2, Cdk1, Cdk5rap3, Cdk9, Cdkn2a, Cenpq, Cep128, Cep131,
Cep250, Cep290, Cfl1, Chp1, Chp2, Chrm1, Cib1, Clasp2, Clip3, Cln3, Cnpy4, Cnst, Commd1, Crebbp, Crh, Crocc, Ctdspl2, Ctnnd1, Cyld, Dag1, Dctn1, Ddrgk1, Dlg1, Dlg4, Dmap1,
Dnm1l, Doc2b, Dpp10, Dpp6, Dsc2, Dsg1a, Dsg1b, Dsg1c, Dsg2, Dsg3, Dsp, Dtx3l, Dynll1, Dzip1, Ect2, Edem1, Edem2, Edn1, Efcab7, Efna5, Egf, Egfr, Eif2ak3, Eif4g1, Emd,
Entr1, Ep300, Epb41, Epb41l2, Epha2, Epha3, Ephb1, Ephb2, Erbb4, Ergic3, Exph5, Ezr, F2, F2rl1, Fam170a, Fbxw7, Fcer1g, Fermt2, Ffar1, Fga, Fgb, Fgg, Flna, Frmd4a, Fto,
Fyn, Gas6, Gas8, Gcg, Gck, Ghrl, Gip, Gipr, Git1, Gja1, Gli3, Glis2, Glp1r, Glrx, Glud1, Glul, Gnai1, Gnas, Gnl3, Gnl3l, Golph3, Golph3l, Gpd1l, Gper1, Gpld1,
Gpr137b, Gpr27, Gpr39, Gpr68, Gprc6a, Gpsm2, Grip1, Grip2, Gsk3a, Gsk3b, Hcar2, Hcfc1, Hcls1, Hdac3, Hif1a, Hnf1a, Hnrnpm, Hsp90aa1, Hsp90ab1, Hspa1l, Hyal2, Ice1, Ier3ip1, Ifnar1, Ifnar2,
Ifnb1, Ifng, Igf1, Igtp, Il13, Il1a, Il6, Ins1, Ins2, Ipo5, Ipo7, Iqgap1, Irgm1, Irgm2, Irs2, Isl1, Itga3, Itgb1, Jak1, Jak2, Jup, Kat7, Kcnj11, Kcnn4, Kif20b,
Kif3a, Kif5b, Lama1, Lamb1, Lamc1, Lamtor1, Lamtor5, Larp7, Lep, Lepr, Lgals3, Limk2, Lrig2, Lrp1, Lrp2, Lrp4, Lrrc8a, Lyn, Map1a, Mapk1, Mapk14, Mapre1, Mapt, Mark4, Mavs,
Mcoln1, Mcrs1, Mcu, Mdm2, Meak7, Mepce, Mesd, Mgat3, Mllt6, Mlxipl, Mmp13, Mpc2, Mrgpre, Msn, Musk, Myh10, Myh9, Myo18a, Myo5a, Myo5b, Myom1, Myrip, Nadk, Ncoa6, Necab2,
Nedd9, Neurod1, Nf2, Ngfr, Nkd2, Nkx6-1, Nlgn1, Nlgn2, Nlgn3, Nmd3, Nmt1, Nmu, Nnat, Npm1, Nptn, Nr0b2, Nr1h2, Nr1h4, Nrxn1, Nsf, Numa1, Nup62, Nutf2, Oaz1, Oaz2,
Oaz3, Oga, Ogt, Or51e2, Ormdl3, Osbp, Oxct1, P2rx7, Pard6a, Park7, Parp1, Parp9, Pck2, Pcm1, Pcnt, Pcsk1, Pdcd10, Pdpk1, Pdx1, Pecam1, Pfkfb1, Pfkfb2, Pfkm, Pgrmc1, Pias1,
Pick1, Pik3ca, Pik3r1, Pik3r2, Pinx1, Pkp1, Pkp3, Pla2g6, Plk3, Pls1, Pmaip1, Pml, Pofut3, Pofut4, Ppard, Pparg, Ppfia1, Ppia, Ppid, Ppm1a, Ppp1r9b, Ppp3cb, Prkaa1, Prkaa2, Prkaca,
Prkcd, Prkce, Prkci, Prkcq, Prkcz, Prkd1, Prkg2, Prkn, Prnp, Prpf4b, Prr5l, Psen1, Psmd9, Ptger4, Ptgs2, Ptn, Ptpn22, Ptpn23, Ptpn5, Ptpn9, Rab11a, Rab11fip2, Rab29, Rab34, Rab38,
Rac1, Rack1, Ramp3, Ran, Rangrf, Rapgef3, Rapgef4, Rasl2-9, Rbm22, Rbp4, Rdx, Rer1, Rfx6, Rhog, Ric3, Ripor1, Rock2, Rph3al, Rtn4, Rufy3, Rxra, Sec24a, Septin12, Serp1, Sesn2,
Sfn, Sh3glb1, Shh, Siglech, Sigmar1, Sirt1, Sirt3, Sirt6, Slc25a12, Slc2a2, Slc30a8, Slc5a3, Smo, Snca, Snx27, Snx33, Sorbs1, Sorl1, Sox4, Sptbn1, Sqstm1, Src, Ssh1, Stac, Stac2,
Stac3, Stk11, Stx3, Stx4a, Stxbp5l, Sybu, Synj2bp, Syt11, Sytl4, Tardbp, Tcf7l2, Tek, Tenm1, Terf2, Tert, Tesk1, Tfrc, Tgfb1, Tgfb2, Tgfb3, Tlr2, Tlr4, Tm2d3, Tm7sf3, Tm9sf4,
Tmed10, Tmem132a, Tmem181a, Tmem35a, Tmem97, Tnf, Tnfaip6, Tnfrsf1a, Tomm7, Tomm70a, Tomt, Tpr, Trappc12, Trem2, Trh, Trim28, Trim8, Trpa1, Trpm2, Trpm4, Trpm5, Tsg101, Ttn, Tunar, Tyk2,
Tyrobp, Uaca, Ube3a, Ubr5, Ucn3, Unc13b, Vamp2, Vamp8, Vegfa, Vegfc, Vil1, Vim, Vps28, Vps35, Vrk1, Vsnl1, Washc1, Wipf1, Wls, Wnk3, Wnt3a, Wwtr1, Xbp1, Xirp2, Xpo4,
Yap1, Ywhae, Zc3h12a, Zdhhc1, Zdhhc2, Zdhhc3, Zdhhc5, Zfand1, Zfp384, Zic1, Zpr1

Gene set: GOBP_POSITIVE_REGULATION_OF_PROTEIN_LOCALIZATION
positive regulation of protein localization
Exact source: GO:1903829
